# Breast_Bergamaschi08_278genes

Organism: Homo sapiens
Source: GeneSigDB
Tissue: Breast
Study organism: Human
Platform: Agilent_Human1A
Source paper: PMID 18044827, Table21

Table S2: ECM gene list of the 278 literature derived genes.

Genes (272):
CTSW, P4HA3, LAMA2, MMP10, ICAM5, COL5A3, SRRM2, ITGBL1, COLQ, BST2, COL13A1, PCLO, VCAM1, PRSS50, LRFN5, ITGAL, NMRK2, COL21A1, FBLN5, STIM2, AC012100.1, ADAMTS18, CERT1, LAMB2, COL18A1,
MATN1, P4HA2, MMP23B, FANK1, ITGAV, TMPRSS2, JAM2, ITGA9, ADAM29, MMP9, VTN, CTSG, MMP12, COL4A2, ICAM2, FBLN1, PRSS12, NAPSB, IMPG2, TNC, CORIN, MASP1, CTSZ, SPARC, ADAMTS7,
CHST3, PECAM1, SERPINH1, MMP15, PLOD3, ADAMTSL1, ICAM4, ELANE, SPINT2, ITGB1, HTRA3, ADAMTSL2, MADCAM1, MMP13, CHPF, COL9A3, CIB3, P4HB, ICAM1, SRRM1, CELA2A, COL9A1, ADAMTSL5, COL1A1, PRSS16,
CTSB, PRSS21, EMILIN1, LAMA5, MMP17, APP, LAMB1, ADAM11, ITGA1, COL5A2, CTSH, TIMP1, STAG3, ADRM1, CEACAM1, SERPINA10, TAF10, ADAMTSL3, COL2A1, CTSD, SDC2, HYAL2, ITGA3, COL25A1, SLPI,
P4HA1, MMP8, ITGA7, ITGA8, COL9A2, CELA2B, ADAMTS5, OPCML, COL15A1, CERCAM, AC092535.1, CHMP1A, ADAM12, PI16, CHST11, CLMP, COL6A3, PRSS22, MMP28, HPN, SERPINA5, SATB1, ITGB5, CHSY1, LAMB3,
FCN1, ADAMTS4, ITGA5, HMMR, ITGB7, PI3, ITGB2, ILKAP, ADAM2, ITGB3BP, MMP16, HAPLN2, ADAMTS2, IMPG1, ITGA11, SDF2, ICAM3, SPINK5, TNXB, SPINT1, ADAM17, COMP, COL16A1, HABP2, VWF,
PI15, EMILIN2, SMOC2, COL3A1, CLPP, ADAMTS1, FBN1, SENP6, CEACAM6, MMP2, CTSE, SPINK4, ADAMTS19, ADAM19, MMP14, ADAMTSL4, FSD1, ADAM8, GZMK, MMP1, CTSK, NGRN, CTSS, IMMP2L, COL4A1,
SELE, GZMH, MMP24, FLRT3, ADAMTS8, CD47, MGP, ECM1, COL1A2, P3H1, ADAM23, ADAM15, LRFN4, ADAM28, CHL1, HSPG2, ADAMTS20, RCE1, ADAMTS3, ADAM9, HYAL3, COL12A1, MARCO, ADAM20, LAMC2,
SPOCK2, FBN3, PRG3, PSMB8, COL14A1, COL4A5, STIM1, CTSO, MMP27, MMP7, COL4A6, ADAMTS12, ADAM22, LRFN3, CELA1, BST1, MMP11, FBLN2, CTSV, COL7A1, PCOLCE, SERPINA6, SENP1, MBTPS1, CTSF,
SERPINA7, CEACAM7, LAMA4, ADAMDEC1, ADAMTS14, MMP19, MMP21, MMP3, PLOD2, CEACAM8, PRSS23, ADAMTS10, CHST13, ITGAM, LAMC1, TMPRSS4, LAMA3, CLPX, COL8A2, ESAM, MMP25, CD44, ADAMTS15, APAF1, SENP3,
ADAM10, HAS2, CTSC, SERPINA3, COL6A2, FBN2, CSPG5, SPARCL1, SPOCK3, TNR, CIB2, ITGB8, PRG2, MCAM, STAG1, COL6A1, ADAM7, ITGAE, SPON1, ITGA6, ADAM33, HAS3
